# PD229302

Organism: Homo sapiens
Source: Probes & Drugs

Targets (12):
- ALDH1A1 (aldehyde dehydrogenase 1 family member A1): biochemical pActivity 4.5
- BLM (BLM RecQ like helicase): biochemical pActivity 5.1
- FBXO3 (F-box protein 3): biochemical pActivity 5.3
- FFP: biochemical pActivity 4.85
- FTL (ferritin light chain): biochemical pActivity 4.8
- GAA (alpha glucosidase): biochemical pActivity 5.2
- KMT2A (lysine methyltransferase 2A): biochemical pActivity 4.6
- MAPT (microtubule associated protein tau): biochemical pActivity 5.07
- MCL1 (MCL1 apoptosis regulator, BCL2 family member): biochemical pActivity 5.42
- MEN1 (menin 1): biochemical pActivity 4.6
- PKM (pyruvate kinase M1/2): biochemical pActivity 4.45
- TDP1 (tyrosyl-DNA phosphodiesterase 1): biochemical pActivity 4.35
